MP_ABNORMAL_TRABECULAR_MESHWORK_MORPHOLOGY
Mus musculus, MSigDB 2026.2.Mm, Mammalian Phenotype Ontology

any structural anomaly in the pore-like structure surrounding the entire circumference of the anterior chamber through which aqueous humor circulates

Exact source: MP:0005203

Members (10):
Bmp4 Cyp1b1 Foxc1 Foxc2 Foxe3 Foxf2 Lgr4 Prss56 Sh3pxd2b Trpv4
